COPI-coated vesicle (GO:0030137)
Saccharomyces cerevisiae, YeastEnrichr library GO Cellular Component 2018

Set type: genes annotated to a Gene Ontology cellular component

Genes (13):
- YMD8 (Ymd8p)
- TVP15 (Tvp15p)
- BSC6 (Bsc6p)
- TMN3 (Tmn3p)
- SGM1 (Sgm1p)
- NEO1 (aminophospholipid-translocating P4-type ATPase NEO1)
- MTC1 (DUF5427 domain-containing protein MTC1)
- RBD2 (putative rhomboid protease RBD2)
- RER1 (protein retrieval receptor)
- YND1 (apyrase)
- YOL107W (uncharacterized protein)
- RET2 (coatomer subunit delta)
- GLO3 (ADP-ribosylation factor GTPase-activating protein)
